Disease: primary ciliary dyskinesia 21
Species: Rattus norvegicus
Database: Rat Genome Database disease ontology annotations
Description: A primary ciliary dyskinesia that is characterized by autosomal recessive inheritance with a missing Nexin link, infantile onset of chronic sinopulmonary infections, and has material basis in homozygous mutation in the DRC1 gene on chromosome 2p23.
Identifier: DOID:0110596
Synonyms: CILD21; primary ciliary dyskinesia 21 without situs inversus
Parent terms: is a primary ciliary dyskinesia
Evidence codes: ISO sequence orthology; ISS sequence or structural similarity

Genes annotated directly (1):
- Drc1 (dynein regulatory complex subunit 1): ISO from OMIM; ISO from ClinVar PMID:23354437; ISS from MouseDO
